skin carcinoma
Homo sapiens, DISEASES (Jensen lab), knowledge channel; confidence from 1 to 5

A skin cancer that is located in tissues of the skin and develops from epithelial cells.

Identifier: DOID:3451
Synonyms: carcinoma of skin; keratinocyte carcinoma; non-melanoma skin carcinoma
Parent terms: is a carcinoma; is a skin cancer
Child terms with annotated genes: basal cell carcinoma (8); Borst-Jadassohn intraepidermal carcinoma (5)

Genes annotated directly (6):
- KRT14 (keratin 14): confidence 3, AmyCo | confidence 4, AmyCo
- ACTB (actin beta): confidence 2, AmyCo
- KRT1 (keratin 1): confidence 3, AmyCo | confidence 4, AmyCo
- ACTG1 (actin gamma 1): confidence 2, AmyCo
- LGALS7 (galectin 7): confidence 2, AmyCo
- KRT5 (keratin 5): confidence 3, AmyCo | confidence 4, AmyCo

Further genes annotated to more specific terms (2):
PTCH1, SUFU
